primary autosomal recessive microcephaly 24
Homo sapiens, Rat Genome Database disease ontology annotations

A primary autosomal recessive microcephaly that has material basis in homozygous mutation in the NUP37 gene on chromosome 12q23.

Identifier: DOID:0051035
Synonyms: MCPH24
Parent terms: is a autosomal recessive primary microcephaly
Evidence codes: IAGP association of genotype and phenotype

Genes annotated directly (1):
- NUP37 (nucleoporin 37): IAGP from ClinVar; IAGP from OMIM; IAGP from ClinVar PMID:25741868
